# platelet-type bleeding disorder 16

Organism: Rattus norvegicus
Source: Rat Genome Database disease ontology annotations
Evidence codes: ISO sequence orthology; ISS sequence or structural similarity

A blood platelet disease characterized by autosomal dominant inheritance with macrothrombocytopenia, platelet anisocytosis, prolonged bleeding time but only mildly increased bleeding tendency that has material basis in heterozygous mutation in the ITGA2B gene on chromosome 17q21.31 or the ITGB3 gene on chromosome 17q21.32.

Genes annotated directly (2):
- Itgb3 (integrin subunit beta 3): ISO from ClinVar PMID:19570064; ISO PMID:19691478; ISO PMID:22250950; 2 more
- Itga2b (integrin subunit alpha 2b): ISO from CTD; ISO from OMIM; ISO from ClinVar PMID:12181054; 5 more

Identifier: DOID:0060691
Synonyms: autosomal dominant Glanzmann thrombasthenia; autosomal dominant thrombasthenia of Glanzmann and Naegeli; BDPLT16; Glanzmann thrombasthenia-like with macrothromocytopenia 1
Parent terms: is a autosomal dominant disease; is a blood platelet disease
